ZNF343 (zinc finger protein 343)
Homo sapiens, ChEA3 tissue library, colon

Content: genes co-expressed with the factor in samples of this tissue

Co-expressed genes (300):
PANK2, ZNF235, PMS2P2, PDCD2L, FDXACB1, TAF1B, TGDS, TEC, RFESD, C5orf34, PRKRA, U91328.2, RP11-195F19.5, ZNF324B, TMEM216, MKKS, NTMT1, EFL1, RP11-211N8.3, AC037459.4, ABHD17AP6, CETN3, EIF4BP9, HIGD2B, YTHDF2,
SUPT20HL2, RP11-541E12.1, CIMIP2B, KANSL1L, SPMAP2L, ZBED8, RPL37AP1, ZNF528, LINC02693, RWDD2A, SDR42E2, SH3BGR, NKAPL, CTDSPL2, HAPLN2, AC009487.6, RBM14-RBM4, RIBC2, CORO6, ACTL10, UBE2F-SCLY, CCDC142, RAP2CP1, ELP6, C15orf61,
ZKSCAN2, ZBED8L, HSPA12A, MED31, SLC25A41, ANKRD39, CDC123, FOXO3B, SLC35E4, CRNKL1, NSUN4, IFT56, CTD-3092A11.1, H2BC20P, PDHX, RP11-211G3.2, DEMA1, NLRP14, ADK, C9orf43, LRRC47, HSPA14, SETD9, ZNF595, TMA16,
FMC1, RELL1, HOXA11, CTD-2135J3.4, SNAP47, ZBTB49, ZBTB24, PROCA1, RP11-174O3.3, PIAS3, PDCL, ZNF570, FHL5, RP11-290H9.2, ADHFE1, FRG2C, RP11-97C18.1, CMC4, MRPL55, TSLIG2, MTERF2, THAP7, C2orf69, ING2, SAYSD1,
CTD-2006C1.13, ZNF35, AZIN1, KCNAB3, FAR2P3, FANCF, RP1-313L4.4, DCLRE1B, RP11-729L2.2, DHX29, ALG1, AGTRAP, IMP3, RP11-209A2.1, NUDT6, CSTF1, GOT2, HNRNPA1P36, ABRAXAS2, DEDD, SNAPC5, ADRB2, NOL3, NUDT13, STYXL1,
METTL1, GIGYF2, RP11-111K18.1, GPSM1, CYB5D2, NHEJ1, WDR86, SNAP23P1, LSM2, OTUD6B, ZNF2, ENHO, ZNF248, PARS2, SHF, NPAT, SMUG1, MROH8, MESD, FKBP7, CNFN, NLE1, CWC15, LIMS3, MRPL32,
KHDRBS3, PLA2G15, ARTN, CCDC34, RUVBL1, ZNF596, TMEM126A, SMIM11B, ZNF805, TZMP1, CRBN, SHPK, NGF, RNF181, TPTE2P5, SNRPF, TBL2, RDH11, UQCR10, PHOSPHO2, TMX2-CTNND1, RCE1, DNAAF19, URB2, NIPSNAP3B,
ELP3, SENP5, USP42, RPS15AP6, SYN3, NCBP2AS2, COX7A2, STAG3L1, TMEM17, MPV17L2, KRT18P31, TCEA1, HPF1, RAD54B, CDK5RAP1, GLRX3, TMEM25, RIC8B, DYNLT2B, SPMIP6, CHUK, PSMB5, RP11-16L9.1, AC069368.3, FHL3,
ZDHHC4, KCTD7, WDR83, PRR3, RP11-846F4.6, YPEL4, ANKRA2, THUMPD2, ZNF273, NDUFC1, FBXO21, XYLB, COMMD2, TPM3P1, GSTP1, HSD17B10, BOLA2B, PARP16, IL9R, MAIP1, IER3IP1, GAPDHP2, RNF121, MRPS18C, ZNF566,
HEATR3, RAD52, SLC66A3, BLVRB, CLVS1, WDR4, CNNM3, MRS2, TEFM, PET117, RP5-878I13.1, ZKSCAN8P1, KRT18P34, RAB3A, NDUFAF7, DDX43, KLHL35, LRPAP1, TOR1A, SENP8, NUDT8, RP9P, ZNF821, RELCH, HOXA2,
IL31RA, RP11-1021N1.1, TEX2, LNP1, COQ3, NOAZFP, C11orf52, CCDC163, NTRK1, NOG, RUFY1, SNRPD1, DNAAF2, RSRC2, AC096664.1, CCNH, RP11-567M21.3, PDCD6, MANBA, DPP3, C11orf58, C2orf15, DENND6A, ACOX3, PABPC5,
RWDD3, HNRNPKP4, GTF2H1, RP11-154D6.2, ATP6V1F, BARD1, LEMD3, WDR43, WDR20, DPCD, SDAD1P1, TMEM239, RPP25, IWS1, HSD17B1, SHLD3, CHRNA5, GAPDHP63, USP28, HGH1, PPM1N, AGK, BPGM, DPH6, SMNDC1
